Organism: Homo sapiens
Source: Harmonizome dataset NURSA Protein-Protein Interactions
Set type: interacting protein
Association: protein-protein associations by co-occurrence of proteins in complexes recovered using IP-MS
Measurement: protein complex by immuno-precipitation followed by mass spectrometry

Genes (4):
CALM1, PPP3CA, SYNE1, PPP3R1

Gene list: RCAN1
regulator of calcineurin 1. The protein encoded by this gene interacts with calcineurin A and inhibits calcineurin-dependent signaling pathways, possibly affecting central nervous system development. This gene is located in the minimal candidate region for the Down syndrome phenotype, and is overexpressed in the brain of Down syndrome fetuses. Chronic overexpression of this gene may lead to neurofibrillary tangles such as those associated with Alzheimer disease. Alternative splicing results in multiple transcript variants. [provided by RefSeq, Nov 2013] (NCBI Entrez Gene Database, 1827)
Link: http://www.ncbi.nlm.nih.gov/gene/1827
